# intramolecular transferase activity

Organism: Xenopus laevis
Source: Gene Ontology annotations
Aspect: molecular function
Evidence codes: IEA electronic annotation

Catalysis of the transfer of a functional group from one position to another within a single molecule.

Genes annotated directly (2):
- lss.S (lanosterol synthase (2,3-oxidosqualene-lanosterol cyclase) S homeolog): enables, IEA
- mmut.S (methylmalonyl-CoA mutase S homeolog): enables, IEA

Further genes annotated to more specific terms (26):
- pgm2l1.L (phosphoglucomutase 2-like 1 L homeolog)
- pgam2.L (phosphoglycerate mutase 2 L homeolog)
- pgam1.L (phosphoglycerate mutase 1 L homeolog)
- rpusd2.L (RNA pseudouridylate synthase domain containing 2 L homeolog)
- rpusd1.L (RNA pseudouridine synthase domain containing 1 L homeolog)
- pgm1.L (phosphoglucomutase 1 L homeolog)
- pmm1.L (phosphomannomutase 1 L homeolog)
- pmm1.S (phosphomannomutase 1 S homeolog)
- pusl1.L (pseudouridine synthase like 1 L homeolog)
- dkc1.L (dyskeratosis congenita 1, dyskerin L homeolog)
- pgam2.S (phosphoglycerate mutase 2 S homeolog)
- rpusd3.S (RNA pseudouridine synthase D3 S homeolog)
- bpgm.L (bisphosphoglycerate mutase L homeolog)
- pus3.L (pseudouridine synthase 3 L homeolog)
- pmm2.L (phosphomannomutase 2 L homeolog)
- pus7l.L (pseudouridine synthase 7 like L homeolog)
- bpgm.S (bisphosphoglycerate mutase S homeolog)
- pus1.S (pseudouridylate synthase 1 S homeolog)
- pgm1.S (phosphoglucomutase 1 S homeolog)
- pus1.L (pseudouridylate synthase 1 L homeolog)
- pus7.L (pseudouridine synthase 7 L homeolog)
- rpusd4.L (RNA pseudouridylate synthase domain containing 4 L homeolog)
- pus10.S (pseudouridine synthase 10 S homeolog)
- pgm3.L (phosphoglucomutase 3 L homeolog)
- trub2.L (TruB pseudouridine (psi) synthase family member 2 L homeolog)
- pgam1.S (phosphoglycerate mutase 1 S homeolog)

Identifier: GO:0016866
Synonyms: mutase activity
Parent terms: is a isomerase activity
Child terms with annotated genes: methylmalonyl-CoA mutase activity (1); pseudouridine synthase activity (13); intramolecular phosphotransferase activity (13); oxidosqualene cyclase activity (1)
